Gene list: passages
Species: Homo sapiens
Database: Harmonizome dataset GeneRIF Biological Term Annotations
Set type: biological term
Association: gene-biological term associations from literature-supported statements describing functions of genes
Measurement: association by literature curation

Genes (12):
PRNP, MIR125A, UBE3A, TP53, NANOG, CDKN2D, TERT, NOTCH1, KIT, MUC5AC, DMPK, NAT1
